Organism: Aspergillus nidulans FGSC A4
Source: Gene Ontology annotations
Aspect: biological process
Evidence codes: IEA electronic annotation; ISO sequence orthology

Genes annotated directly (2):
- benA: involved in, IEA | acts upstream of or within, ISO PMID:2959591
- tubC: involved in, IEA | acts upstream of or within, ISO PMID:2959591

Genes annotated directly: involved in, IEA (9):
nudG, tubA, ANIA_06341, tubB, nudF, ANIA_10627, mipA, ANIA_03589, ANIA_05082

Further genes annotated to more specific terms (78):
kipA, bimG, ANIA_08874, ANIA_03970, ANIA_05829, plkA, bimC, ANIA_05451, ANIA_04867, uncB, ANIA_04961, eb1, ANIA_06187, ANIA_00108, ANIA_05873, AN1361, rrd1, ANIA_05403, cdc31, ANIA_08120, ANIA_05343, ANIA_10225, stu1, npl4, ANIA_04085,
ANIA_04664, camA, rho3, ANIA_03724, ANIA_01005, ANIA_03062, cdcA, ANIA_03691, ANIA_01333, ANIA_07283, ANIA_11344, ANIA_02247, ANIA_01953, ANIA_05815, ANIA_06914, ANIA_03185, ANIA_02101, ANIA_05531, apsA, ANIA_11123, ANIA_00143, ANIA_10804, nuf2, ANIA_00715, nudE,
tvp38, ANIA_03721, ubx1, kipB, ANIA_05116, ANIA_02686, ANIA_03124, ANIA_06323, ANIA_02176, nudA, ANIA_05126, ANIA_04612, ANIA_06875, rrd2, cdc48, nudI, ANIA_10137, ANIA_00306, ANIA_08719, ANIA_01424, uncA, klpA, ANIA_02128, alpA, nudC,
bcp1, ANIA_03022, ANIA_02886

GO term: microtubule-based process
Any cellular process that depends upon or alters the microtubule cytoskeleton, that part of the cytoskeleton comprising microtubules and their associated proteins.
Identifier: GO:0007017
Parent terms: is a cellular process
Child terms with annotated genes: microtubule cytoskeleton organization (67); microtubule-based movement (41); microtubule organizing center organization (6); spindle elongation (9); spindle midzone assembly (4)
